Set: spindle assembly (GO:0051225)
Species: Drosophila melanogaster
Database: FlyEnrichr library GO Biological Process GeneRIF Predicted zscore
Set type: genes predicted for the term from their co-expression with genes already linked to it

Genes (48):
Acf, ADD1, asp, Bap170, bin3, Blm, BRWD3, Bub1, BubR1, Cap-D2, Cenp-C, cmet, Dcr-1, dom, E(bx), feo, Girdin, H, hang, hyd, Ino80, jumu, mei-41, Mi-2, msk,
msl-1, Mgtor, mu2, mus101, nito, Nup153, Nup154, Nup358, Pcl, pds5, PolH, Polr2A, polybromo, Ranbp21, rig, rin, rod, Sas-4, snama, Spc105R, Sym, Top2, woc
